Organism: Homo sapiens
Source: Harmonizome dataset NURSA Protein Complexes
Set type: protein complex
Association: protein-protein complex associations by identification of protein in complex recovered using IP-MS
Measurement: protein complex by immuno-precipitation followed by mass spectrometry

Genes (175):
ZNF750 VIM PCBP3 HSP90AB1 VIPAS39 RPS4X RPS8 FHL3 HNRNPK HSPB1 N4BP2L2 ZMYND11 PTBP1 DDX3X HSPA1B TUBA1A ADD1 TRIOBP PLEKHG4B TOP2A RAI14 PCBP2 SEPTIN7 TIA1 TUBA3C
DSP NUMB NUMA1 MSH6 ABCF1 SLC46A3 SEPTIN2 DCD TRIM21 ELOB RFC5 ACTB TUBB DMBT1 TNFAIP2 ATF7 PCBP1 LYZ PPP1R12C MAD1L1 RPL10A ARHGEF2 RPS18 RIF1 RPL22
ZMAT2 ISYNA1 TUBB2A IKZF3 DONSON DMD GNGT1 PARP1 HNRNPUL1 UNC5C NUDT21 EIF4A3 GTF2IRD1 LMNA PPP1CB HSPD1 EXOSC6 RPL13 HNRNPU MARS1 ATG16L1 ATG5 TUBB4B YWHAE INTS2
GSE1 INTS1 MPRIP DDX17 DDX42 GTF2I RPS25 HCFC1 TRMT1L TARDBP WASHC5 SMC3 HSP90AA1 WDR88 XRCC6 HSPA6 INTS11 SNRPE RPLP0 DES AMBRA1 RPS13 GTF3C5 LRR1 DDX39A
EIF4A2 INTS6 EEF1A2 TXN DDX52 RUVBL1 HDAC1 U2AF1 NDRG1 HSPA8 MAGED2 VCAN CCT3 KDM1A HSPA5 DDX19A HSPA2 INTS7 OVOL2 ACTL6A RAD51 RPL8 ZNF490 WDR73 PITX2
TYMP PHGDH IGSF6 DDX5 RFC4 UBAP2L DHX15 SF3B2 CAPZB RPL23 TUBB3 CRMP1 AIP TUBA3E HNRNPM PUS3 SEPTIN9 STAT1 RANGAP1 ACTG1 SNRPD3 PLOD3 INTS4 CCAR2 WASHC2C
PPIB MATR3 VPS33B LDHA PPP1R12A HK2 TUBB6 EFTUD2 BRAT1 RBMX ZSWIM8 EEF1A1 ACTG2 TXNRD2 KPNB1 NOLC1 SAR1B MSH2 PRPH SFPQ ADD3 INTS9 CCT4 RCOR1 SMAD7

Set: BL1028 (INTS9)
